microRNA set: damaged DNA binding
Species: Homo sapiens
Database: miEAA, miRPathDB GO Molecular function mature

microRNAs (12):
- hsa-miR-324-3p
- hsa-miR-24-3p
- hsa-miR-193b-3p
- hsa-let-7a-2-3p
- hsa-let-7g-3p
- hsa-miR-219a-1-3p
- hsa-miR-100-5p
- hsa-miR-192-5p
- hsa-miR-615-3p
- hsa-miR-374c-3p
- hsa-miR-2909
- hsa-miR-215-5p
